Relations of Homo sapiens MOB1B in curated interaction databases, through Pathway Commons

MOB1B interacts with AJUBA (BioGRID) [PMID 33961781]; ANKRD28 (IntAct/BioGRID) [PMID 24255178, 37536630]; ANKRD52 (IntAct/BioGRID) [PMID 24255178, 37536630]; APP (BioGRID) [PMID 21832049]; ATF1 (BioGRID) [PMID 37536630]; C1orf116 (BioGRID) [PMID 35831314]; CAV2 (BioGRID) [PMID 33961781]; CRLF3 (IntAct/BioGRID) [PMID 24255178]; CYLD (BioGRID) [PMID 27591049]; DLG5 (BioGRID) [PMID 37536630]; DOCK6 (IntAct/BioGRID) [PMID 24255178, 37536630]; DOCK7 (IntAct/BioGRID) [PMID 24255178, 28514442, 33961781, 37536630]; DOCK8 (IntAct/BioGRID) [PMID 24255178, 37536630]; DST (IntAct/BioGRID) [PMID 24255178]; FARP1 (BioGRID) [PMID 37536630]; FUS (BioGRID) [PMID 37536630]; HSD17B10 (IntAct/BioGRID) [PMID 29128334]; IPO11 (IntAct/BioGRID) [PMID 24255178, 37536630]; KLC2 (BioGRID) [PMID 33961781]; LATS1 (IntAct/BioGRID) [PMID 16674920, 18328708, 19739119, 24255178, 24366813, 28514442 and 4 more]; LATS2 (IntAct/BioGRID) [PMID 19739119, 19919647, 24255178, 28514442, 32707033, 33961781 and 2 more]; LRCH1 (IntAct/BioGRID) [PMID 24255178, 37536630]; LRCH2 (IntAct/BioGRID) [PMID 24255178, 28514442, 33961781, 37536630]; LRCH3 (IntAct/BioGRID) [PMID 24255178, 37536630]; LRRK2 (IntAct) [PMID 31046837].
MOB1B interacts with LUC7L2 (BioGRID) [PMID 37536630]; MAP4K4 (IntAct/BioGRID) [PMID 24255178, 37536630]; MECR (BioGRID) [PMID 35831314]; MOB1A (IntAct/BioGRID) [PMID 24366813, 28514442, 33961781]; MOB2 (IntAct/BioGRID) [PMID 24255178, 37536630]; MST1 (IntAct) [PMID 17347649]; NECAP1 (BioGRID) [PMID 35831314]; NT5C2 (IntAct/BioGRID) [PMID 25416956]; PKN2 (BioGRID) [PMID 33961781]; PPIF (BioGRID) [PMID 35831314]; PPP6C (IntAct/BioGRID) [PMID 24255178]; PPP6R1 (IntAct/BioGRID) [PMID 24255178, 37536630]; PPP6R2 (IntAct/BioGRID) [PMID 24255178, 37536630]; PPP6R3 (IntAct/BioGRID) [PMID 24255178, 37536630]; PTPN14 (IntAct/BioGRID) [PMID 24255178, 37536630]; PYM1 (BioGRID) [PMID 33961781]; RAB2A (BioGRID) [PMID 37536630]; RASSF2 (IntAct/BioGRID) [PMID 24255178]; RASSF5 (IntAct/BioGRID) [PMID 24255178, 37536630]; ROBO1 (BioGRID) [PMID 37536630]; SAV1 (IntAct/BioGRID) [PMID 24255178]; SKI (BioGRID) [PMID 25670202]; SLK (BioGRID) [PMID 33961781]; SMARCB1 (IntAct) [PMID 30108113]; SOD1 (IntAct/BioGRID) [PMID 29128334].
MOB1B interacts with STK3 (IntAct/BioGRID) [PMID 19919647, 24255178, 32296183, 37536630]; STK38 (IntAct/BioGRID) [PMID 15067004, 19919647, 28514442, 32707033, 33961781, 37536630]; STK38L (IntAct/BioGRID) [PMID 15067004, 24255178, 24366813, 28514442, 30108113, 33961781 and 2 more]; STK4 (IntAct/BioGRID) [PMID 22863277, 24255178, 37536630]; TNIP1 (IntAct/BioGRID) [PMID 25416956]; TRIM67 (BioGRID) [PMID 36215168]; UBE2M (BioGRID) [PMID 28581483]; WASHC3 (IntAct/BioGRID) [PMID 25416956]; ZNF787 (BioGRID) [PMID 33961781].